Disease: nemaline myopathy 2
Species: Homo sapiens
Database: Alliance of Genome Resources disease annotations
Description: A nemaline myopathy that has material basis in homozygous or compound heterozygous mutation in the NEB gene on chromosome 2q23.
Identifier: DOID:0110928
Synonyms: congenital myopathy 2; NEM2; nemaline myopathy 2, autosomal recessive; nemaline myopathy caused by mutation in the nebulin gene; nemaline myopathy, NEB-related; nemaline myopathy type 2
Parent terms: is a autosomal recessive disease; is a nemaline myopathy
Evidence codes: IAGP association of genotype and phenotype; IEA electronic annotation

Associated genes (1):
- NEB (nebulin): implicated via orthology, IEA based on Neb (Mmu) | implicated, IAGP
